FANCG (Homo sapiens): relations recorded in curated interaction databases

FANCG interacts with ABRAXAS1 (BioGRID) [PMID 25132264]; APBB2 (IntAct) [PMID 32814053]; AR (BioGRID) [PMID 32814769]; ATXN3 (IntAct) [PMID 32814053]; AZGP1 (BioGRID) [PMID 33961781]; BLM (BioGRID) [PMID 12724401]; BRCA1 (IntAct/BioGRID) [PMID 29656893]; BRCA2 (BIND/IntAct/BioGRID/HPRD) [PMID 12915460, 16621732, 18212739, 20450923]; BRCC3 (BioGRID) [PMID 25132264]; CAPN1 (BioGRID) [PMID 20518497]; CBY2 (IntAct/BioGRID) [PMID 27107012]; CCHCR1 (IntAct) [PMID 32296183]; CCNF (BioGRID) [PMID 33729478]; CD70 (IntAct/BioGRID) [PMID 28514442, 33961781]; CDK1 (BioGRID/HPRD) [PMID 15082718, 15367677]; CDSN (BioGRID) [PMID 33961781]; CENPS (BioGRID) [PMID 20347428, 20347429]; CENPX (BioGRID) [PMID 20347428, 20347429]; COG6 (IntAct/BioGRID) [PMID 27107012]; CSTF2T (IntAct/BioGRID) [PMID 28514442, 33961781]; CTBP1 (BioGRID) [PMID 23303816]; CTNNB1 (BioGRID) [PMID 22653977]; CTSV (BioGRID) [PMID 33961781]; CYP19A1 (HPRD) [PMID 11756225]; CYP2E1 (BioGRID) [PMID 11756225, 14499622].
FANCG interacts with CYP3A4 (IntAct) [PMID 32814053]; DMWD (IntAct) [PMID 32814053]; DOK5 (IntAct/BioGRID) [PMID 25814554]; DPEP1 (IntAct/BioGRID) [PMID 28514442, 33961781]; DSC3 (BioGRID) [PMID 33961781]; EIF4ENIF1 (IntAct) [PMID 31515488]; ERCC1 (BioGRID) [PMID 20518486]; ERCC4 (BioGRID) [PMID 20518486]; FAAP100 (IntAct/BioGRID) [PMID 17396147, 20347429, 22343915]; FAAP20 (IntAct/BioGRID) [PMID 22343915, 22705371, 28514442, 33961781]; FAAP24 (IntAct/BioGRID) [PMID 17289582]; FAN1 (BioGRID) [PMID 20603015]; FANCA (BIND/IntAct/BioGRID/HPRD) [PMID 10373536, 10468606, 10567393, 10627486, 10652215, 10961856 and 49 more]; FANCB (IntAct/BioGRID) [PMID 16720839, 17396147, 27986371]; FANCC (IntAct/BioGRID/HPRD) [PMID 10373536, 11438206, 11750104, 12239156, 15082718, 15299017 and 5 more]; FANCD2 (IntAct/BioGRID) [PMID 18212739, 31180492]; FANCE (BIND/IntAct/BioGRID/HPRD) [PMID 11157805, 12093742, 12239156, 15082718, 15262960, 24451376]; FANCF (BIND/IntAct/BioGRID/HPRD) [PMID 11063725, 11157805, 12093742, 12239156, 12649160, 15082718 and 7 more]; FANCL (IntAct/BioGRID) [PMID 16474167, 16720839, 17396147, 18174376, 20347429, 22343915 and 1 more]; FANCM (IntAct/BioGRID) [PMID 16116422, 17289582, 20347428, 20347429, 22343915]; FPR1 (BioGRID) [PMID 33961781]; FSCN1 (IntAct) [PMID 20603015]; FTSJ3 (IntAct/BioGRID) [PMID 10688190, 19447967]; GABPB1 (IntAct/BioGRID/HPRD) [PMID 16189514]; GATA1 (IntAct/BioGRID) [PMID 27107012].
FANCG interacts with GFAP (IntAct) [PMID 32814053]; GLE1 (IntAct) [PMID 32814053]; GOLGA2 (IntAct/BioGRID) [PMID 27107012]; GPR17 (BioGRID) [PMID 33961781]; GPR182 (BioGRID) [PMID 33961781]; GSDMA (BioGRID) [PMID 33961781]; GYPB (IntAct/BioGRID) [PMID 28514442, 33961781]; HAL (BioGRID) [PMID 33961781]; HES1 (BioGRID/HPRD) [PMID 18550849, 19321451]; HGS (BioGRID) [PMID 26871637]; HSP90B1 (HPRD) [PMID 15082718]; HSPB1 (IntAct) [PMID 32814053]; IHO1 (IntAct/BioGRID) [PMID 27107012]; IKZF3 (IntAct/BioGRID) [PMID 27107012]; ITGB3BP (IntAct) [PMID 31515488]; JPH3 (IntAct) [PMID 32814053]; KIF15 (IntAct/BioGRID) [PMID 26496610]; KIF1B (IntAct) [PMID 32814053]; KLF11 (IntAct) [PMID 32814053]; KPRP (BioGRID) [PMID 33961781]; KRT13 (IntAct/BioGRID) [PMID 27107012]; KRT15 (IntAct) [PMID 31515488]; KRT19 (IntAct/BioGRID/HPRD) [PMID 16189514, 31515488]; LNX2 (IntAct/BioGRID) [PMID 27107012]; LOXL3 (BioGRID) [PMID 33961781].
FANCG interacts with MBIP (IntAct) [PMID 31515488]; MEOX2 (BioGRID) [PMID 26871637]; NCCRP1 (BioGRID) [PMID 33961781]; NDUFV2 (IntAct) [PMID 32814053]; NECAB2 (IntAct/BioGRID) [PMID 27107012]; NLGN3 (IntAct/BioGRID) [PMID 25464930]; NOS3 (IntAct) [PMID 32814053]; NOTCH1 (BioGRID) [PMID 19321451]; NPTN (BioGRID) [PMID 33961781]; NUP58 (IntAct) [PMID 32814053]; P2RY8 (BioGRID) [PMID 33961781]; PAPSS1 (IntAct/BioGRID) [PMID 28514442, 33961781]; PECAM1 (IntAct) [PMID 32814053]; PINK1 (BioGRID) [PMID 31300519]; PLD1 (IntAct) [PMID 32814053]; POLN (BioGRID) [PMID 19995904]; PRDX3 (BioGRID) [PMID 17060495]; PRKAA1 (BioGRID) [PMID 27449087]; PRPF18 (IntAct) [PMID 32296183]; PRPS1 (IntAct) [PMID 32814053]; PSMB1 (BioGRID) [PMID 14499622]; RAB5A (IntAct) [PMID 32814053]; RBPJ (BioGRID) [PMID 19321451]; RINT1 (IntAct/BioGRID) [PMID 27107012]; RPA1 (BioGRID) [PMID 12724401].
FANCG interacts with RTN2 (BioGRID) [PMID 14499622]; SAMD3 (IntAct/BioGRID/HPRD) [PMID 16189514]; SERPINA12 (BioGRID) [PMID 33961781]; SERPINB3 (BioGRID) [PMID 33961781]; SERPINB7 (BioGRID) [PMID 33961781]; SPRED1 (IntAct) [PMID 32814053]; SPTA1 (BioGRID) [PMID 16889989]; SPTAN1 (IntAct/BioGRID) [PMID 11401546, 19102630]; SSX2IP (BioGRID) [PMID 27107012]; SUOX (IntAct) [PMID 32296183]; TADA2A (BioGRID) [PMID 26871637]; TCEANC (IntAct/BioGRID) [PMID 32296183]; TFIP11 (IntAct/BioGRID) [PMID 27107012]; TGM1 (BioGRID) [PMID 33961781]; TGM3 (BioGRID) [PMID 33961781]; TLE5 (IntAct/BioGRID) [PMID 27107012]; TOP3A (BioGRID) [PMID 12724401]; TPRX1 (IntAct/BioGRID) [PMID 32296183]; TRIM27 (IntAct) [PMID 27107012]; UBB (IntAct/BioGRID) [PMID 28514442, 33961781]; UBE2T (BioGRID) [PMID 33542213]; UIMC1 (BioGRID) [PMID 25132264]; USHBP1 (IntAct/BioGRID/HPRD) [PMID 10688190, 16189514, 19447967, 26871637]; VIM (IntAct) [PMID 32814053]; VPS50 (IntAct/BioGRID) [PMID 26496610].
FANCG interacts with WFS1 (IntAct) [PMID 32814053]; XPO1 (BioGRID) [PMID 26673895]; XRCC3 (BioGRID/HPRD) [PMID 16621732, 18212739, 20450923]; ZBED1 (IntAct/BioGRID/HPRD) [PMID 10688190, 16189514, 19447967]; ZBTB1 (IntAct/BioGRID) [PMID 27107012]; ZHX1-C8orf76 (BioGRID) [PMID 33961781]; ZNF329 (IntAct) [PMID 32296183].
FANCG is in a complex with BLM (CORUM) [PMID 12724401, 12973351]; FAAP100 (IntAct/CORUM) [PMID 12724401, 14681455, 15502827, 17396147, 19965384, 22343915 and 3 more]; FAAP20 (IntAct) [PMID 14681455, 19965384, 22343915, 24773018, 24910428, 31666700]; FAAP24 (CORUM) [PMID 17396147]; FANCA (IntAct/CORUM) [PMID 12093742, 12724401, 12973351, 14681455, 15082718, 15502827 and 8 more]; FANCB (IntAct/CORUM) [PMID 12724401, 14681455, 15502827, 16116422, 16116434, 17396147 and 5 more]; FANCC (IntAct/CORUM) [PMID 12093742, 12724401, 12973351, 14681455, 15082718, 15502827 and 8 more]; FANCE (IntAct/CORUM) [PMID 12093742, 12724401, 12973351, 14681455, 15082718, 15502827 and 8 more]; FANCF (IntAct/CORUM) [PMID 12093742, 12724401, 12973351, 14681455, 15082718, 15502827 and 8 more]; FANCL (IntAct/CORUM) [PMID 12724401, 12973351, 14681455, 15502827, 16116422, 17396147 and 5 more]; FANCM (CORUM) [PMID 15502827, 16116422, 16116434, 17396147]; MLH1 (CORUM) [PMID 12724401]; RMI1 (CORUM) [PMID 12724401]; RPA1 (CORUM) [PMID 12724401, 12973351]; RPA2 (CORUM) [PMID 12724401, 12973351]; RPA3 (CORUM) [PMID 12724401, 12973351]; TOP3A (CORUM) [PMID 12724401, 12973351].